Organism: Homo sapiens
Source: Gene Ontology annotations
Aspect: molecular function
Evidence codes: IDA direct assay; IEA electronic annotation; IMP mutant phenotype

Genes annotated directly (3):
- AMBP (alpha-1-microglobulin/bikunin precursor): enables, IDA PMID:11877257; IDA PMID:9183005
- FCAR (Fc alpha receptor): enables, IDA PMID:25339672
- JCHAIN (joining chain of multimeric IgA and IgM): enables, IMP PMID:17237408; IEA

GO term: IgA binding
Binding to an immunoglobulin of an IgA isotype.
Identifier: GO:0019862
Parent terms: is a immunoglobulin binding
